Organism: Homo sapiens
Source: Orphanet rare diseases and associated genes

Associated genes (1):
- VPS37A (VPS37A subunit of ESCRT-I): disease-causing germline mutation(s), PMID:22717650

Disease: Autosomal recessive spastic paraplegia type 53
Autosomal recessive spastic paraplegia type 53 (SPG53) is a very rare, complex type of hereditary spastic paraplegia characterized by early-onset spastic paraplegia (with spasticity in the lower extremities that progresses to the upper extremities) associated with developmental and motor delay, mild to moderate cognitive and speech delay, skeletal dysmorphism (e.g. kyphosis and pectus), hypertrichosis and mildly impaired vibration sense. SPG53 is due to mutations in the VPS37A gene (8p22) encoding vacuolar protein sorting-associated protein 37A.
Identifier: ORPHA:319199
Parent terms: is a Autosomal recessive complex spastic paraplegia; is a Rare syndromic intellectual disability without multiple congenital anomalies/dysmorphic syndrome
